# hsa-miR-541-5p

Organism: Homo sapiens
Source: ENCORI (starBase), predicted sites supported by Argonaute CLIP-seq

Targets (527):
BTBD7, AGO2, CCDC47, FBXO46, ATXN1, ENTPD1, CBFB, ZNF25, MBNL3, INHBB, ZNF180, LARP4B, ZNF708, XIAP, RSBN1L, SP1, TGFBRAP1, RAC1, RAPGEF2, NUCKS1, SESTD1, FRMD6, PRDM1, LARP4, INHBA,
PAFAH1B2, SMARCC1, DENND5B, CKAP5, GSPT1, NRIP1, CEP170, AFF1, ZNF451, GCOM1, SNAPC3, DAAM1, MDM4, CARD8, YWHAG, SEC23A, HCN3, TMEM167B, ATOSA, ZNF618, CNOT6, RNPC3, LCLAT1, TANK, NEBL,
SOAT1, POU2F1, GATAD2A, LPP, PPP1CB, PTPRE, FAM107B, ADAR, GRB2, RALGAPB, PRPS2, FGFR1OP2, CSE1L, ST8SIA4, PAWR, CLIC4, YOD1, TFPI, ABHD10, PI15, ATP1B2, PRKD3, WASHC4, UBE3A, NPTN,
BCL9, PIGM, PLD1, ATXN1L, TPM2, ONECUT2, USP46, ASH1L, SLC35D1, MAP1B, NOTCH3, TSC22D1, HPCAL4, RICTOR, CEMIP, PRPF40A, FHL1, FAR1, BCOR, SRSF11, PCNX1, RYBP, GFPT1, AKAP11, ATXN7L3B,
TCF4, SGMS2, PTPN22, DCBLD2, UBXN2B, FNIP1, DCLRE1B, ZNF264, SSR1, SHOC2, ARFGEF3, RHOT1, RNF152, CACNA2D1, FGD6, LNPEP, GABRG2, CDK6, MIER3, RPL17-C18orf32, SLC7A11, EWSR1, ARFIP1, PICALM, RAPH1,
VPS13B, PCDH19, ARRDC3, ANAPC16, CTNND1, SETX, VAPA, HIP1, PHF3, CDS2, TSLIG2, MACROD2, MECOM, ZXDC, MGA, ELL2, ZNF827, FAM199X, ENY2, GNE, NOL4L, GNPNAT1, CAMLG, ZC3H12C, SAMD8,
ADAMTS9, MIB1, PDP2, ENC1, CYLD, RAB14, ATRX, TNFAIP8, MAN1A1, SRSF1, DDX17, KIAA1191, THAP2, MYO5A, RASSF8, SH3BP2, PPP2R5E, TTN, SERBP1, PLPP6, CLCN5, CCL22, EGR1, CHD8, MAML1,
MED14, HNRNPD, SPIN1, CSRNP3, MAP2K1, SH3YL1, TNKS, ZDHHC9, SPRYD4, XPO4, SOX5, GRPEL2, ABCA5, PPP3R1, AHCYL1, ELMOD2, BLCAP, AC015813.2, HMMR, KHDC4, YWHAZ, NEDD4L, ANKRD46, CREBRF, HDGF,
DYNLT3, SLC44A1, TRPS1, PURB, HMGB1, TMEM65, PAPPA, FLRT3, RBBP4, ELK4, KDM5B, FERRY3, KPNA4, ZNF211, KLHL31, PJA2, EXOSC2, CFLAR, ZNF281, RBM17, CLOCK, MRPS25, KMT5B, FRS2, MED13,
PAX9, DFFA, SUMO1, MFAP5, MAN1A2, AC017083.3, GFOD1, AMMECR1, MYSM1, QKI, LBR, PBX1, VCAN, FOXO3, LPCAT2, CAVIN3, AMFR, PTEN, LRRC58, IRF2, TSC2, NEURL1B, MAPK1, KPNA1, DMAC2L,
CRKL, ALDH5A1, FMR1, PRELID3B, CNOT6L, SLC6A6, AL049629.2, SLC12A2, NDUFS1, ZKSCAN1, IKZF5, FNDC3B, RUFY2, EDEM1, ARF3, NEK7, CALCOCO2, EMSY, PEX2, STAG1, GDI1, VCPIP1, FN3KRP, UHMK1, NFIA,
TP53BP1, PNKD, HNRNPF, SPTLC2, CAV2, CPSF6, ZBTB33, ACIN1, GHITM, VPS4A, NUFIP2, ZNFX1, TMEM106B, ZFP62, RAB5B, CHKA, ATPAF1, IL6ST, ULBP1, UBE2L3, D2HGDH, PUM2, CTDSPL2, ARL2BP, SS18L1,
FBXO22, RNF111, PRRC2C, ESPL1, NUP43, PDE4D, PANK3, CELF1, NFAT5, SLC1A2, NAP1L1, CBLN2, CPEB2, H2AZ2, SHANK2, AREL1, SNX27, BNC2, KDM7A, MICU3, PRTG, SRPK1, FAM114A2, ZKSCAN8, PROX1,
ST13, RSBN1, SPRED1, MDM2, EEA1, ENSA, DCAF7, TBL1XR1, MEPCE, MRPL42, RPS6KB1, EDEM3, C1orf21, SOX4, KTN1, PITPNC1, SEL1L, CAPRIN2, C18orf32, MMS22L, KPNA6, POLR2M, LATS1, SLC8A1, SMURF1,
SMAD5, TNRC6B, NRAS, ZNF12, CNTNAP2, CTTNBP2NL, CAMK4, G3BP2, DNA2, KLHL3, FRYL, UBE2J1, DCP2, MID1, ZFHX3, CDK12, PHF12, QSER1, PIP4K2A, USP25, SLC7A6, XPR1, FBXO28, GLI3, SPTSSA,
TAOK1, SLC25A37, HIF1A, RAB1A, ALG9, DYRK2, BLTP3A, DAB2, DDI2, MTRR, ATP5IF1, CDC37L1, PRDM2, EEF1AKMT2, VCL, CDC42EP4, SCN8A, EPN1, CREBZF, SEC63, AIMP1, FGD5, PLEKHB2, BRIP1, RNF141,
TMED7, CSNK1A1, CLDN12, SPARC, NF1, CBX5, PANK2, MLLT11, LRRFIP1, SGTB, FNIP2, SUMO2, TRIM25, CRNKL1, TMEM248, ARID4B, PIGS, SLC36A4, KLF10, CCSAP, LIMD1, B4GALT3, EIF5A2, NDC1, KCTD12,
TMED10, GRIP1, VPS13C, BLOC1S6, PABIR1, ZMPSTE24, N4BP2, GATAD2B, SYNCRIP, ULK2, YTHDF3, RFFL, GLYR1, ERO1A, ZNF551, PTGES3, HYCC1, CCNG2, EIF4H, SLC40A1, ARCN1, IGDCC4, NFIB, NLN, GTPBP10,
USP34, REV3L, ZNF805, CPNE8, NOVA2, ZNF329, LNPK, CDK19, SLF2, COMMD2, SEC24A, GPX8, SDHAF2, LRRC7, TRIM22, MED1, INO80D, GNA13, PGAM1, SLC25A36, AP001931.2, UGCG, SOCS1, PAIP2B, CTBP1,
DEK, MEF2A, SOX7, CCND1, AGPS, USP38, MAPK14, KIF3C, PAH, TNPO1, ZNF91, HADH, ZNF318, KIF2A, HTATIP2, DPYSL2, GABARAPL2, PPT1, PALM2AKAP2, ADD1, EPB41L1, SNX13, KDM3A, INSR, SMG8,
EXOC8, PCGF3, DERL1, NHLRC3, PHIP, CD59, TCAF1, SLC7A2, TAL1, DST, HMGA1, PDK1, PHAF1, ZNHIT6, HDGFL3, SMAD2, CLNS1A, SOCS4, WWP1, HIPK1, NCK1, NUMB, ATP5MF, FGA, TANC2,
ATP6V1A, PITPNB
